Disease: Disease caused by Shigella sonnei
Species: Homo sapiens
Database: DisGeNET, all sources
UMLS: C0302361
Class: Disease or Syndrome

Score below 0.1, mostly text-mined (11):
- CYLD (CYLD lysine 63 deubiquitinase)
- DHFR (dihydrofolate reductase)
- EMP1 (epithelial membrane protein 1)
- MT1B (metallothionein 1B)
- MTTP (microsomal triglyceride transfer protein)
- SPR (sepiapterin reductase)
- TLR4 (toll like receptor 4)
- NT5C2 (5'-nucleotidase, cytosolic II)
- SUMF2 (sulfatase modifying factor 2)
- TNMD (tenomodulin)
- MFT2 (Trichoepithelioma, multiple familial, 2)
